Organism: Homo sapiens
Source: Rat Genome Database disease ontology annotations
Evidence codes: EXP inferred from experiment; IAGP association of genotype and phenotype; ISS sequence or structural similarity

Genes annotated directly (3):
- ATP2B2 (ATPase plasma membrane Ca2+ transporting 2): IAGP from ClinVar; IAGP from ClinVar PMID:15829536; IAGP from ClinVar PMID:25741868; 2 more
- C10orf105 (chromosome 10 open reading frame 105): IAGP from ClinVar PMID:25741868
- CDH23 (cadherin related 23): EXP from CTD; IAGP from ClinVar; IAGP from OMIM; 20 more

Disease: autosomal recessive nonsyndromic deafness 12
An autosomal recessive nonsyndromic deafness that is characterized by prelingual onset with severe to profound, stable hearing loss and has material basis in mutation in the CDH23 gene on chromosome 10q22.
Identifier: DOID:0110467
Synonyms: autosomal recessive deafness 12; AUTOSOMAL RECESSIVE NONSYNDROMIC HEARING LOSS 12; DFNB12
Parent terms: is a autosomal recessive nonsyndromic deafness
